Compounds and their targets, DGIdb
Organism: Homo sapiens

Lactam derivative 4: DGAT1 (TTD)
PMID25470667-Compound-AZD3988: DGAT1 (TTD)
Pyrazine carboxamide derivative 1: DGAT1 (TTD)
Pyrazolo[1,5-a]pyrimidine derivative 29: DGAT1 (TTD)
Carbamide derivative 3: DGAT1 (TTD)
Lactam derivative 3: DGAT1 (TTD)
Lactam derivative 5: DGAT1 (TTD)
PMID25470667-Compound-PF-04620110: DGAT1 (TTD)
Pyrazolo[1,5-a]pyrimidine derivative 28: DGAT1 (TTD)
Azole derivative 6: DGAT1 (TTD)
Lactam derivative 2: DGAT1 (TTD)
Pyridine-carboximide derivative 1: DGAT1 (TTD)
P-7435: DGAT1 (TTD)
PMID25470667-Compound-Figure4-1A: DGAT1 (TTD); DGAT2 (TTD)
PRADIGASTAT: DGAT1 (inhibitor; ChEMBL, TTD)
PF-04620110: DGAT1 (inhibitor; DTC, GuideToPharmacology)
COMPOUND 5B [PMID: 25349648]: DGAT1 (inhibitor; GuideToPharmacology)
COMPOUND 23N [PMID: 24900877]: DGAT1 (inhibitor; GuideToPharmacology)
T863: DGAT1 (inhibitor; GuideToPharmacology, TTD)
AZD7687: DGAT1 (inhibitor; GuideToPharmacology, TTD)
PF-06427878: DGAT2 (TTD)
PMID25470667-Compound-roselipins: DGAT2 (TTD)
ERVOGASTAT: DGAT2 (inhibitor; GuideToPharmacology)
PF-07202954: DGAT2 (inhibitor; GuideToPharmacology)
TCMDC-124296: DHFR (DTC); HEXA (DTC)
ANTINEOPLASTIC ANTIBIOTIC: DHFR (NCI); CD69 (NCI)
Multivitamins, Plain: DHFR (PharmGKB)
CH-4051: DHFR (TTD)
MDAM (y-methylene-10-deazaaminopterin): DHFR (TTD)
1954U89: DHFR (TTD)
L-MDAM: DHFR (TTD)
AMINOSALICYLIC ACID: DHFR (TTD); PTGS2 (TTD)
CH-1504: DHFR (TdgClinicalTrial)
MDAM: DHFR (TdgClinicalTrial)
PRALATREXATE: DHFR (inhibitor; ChEMBL, ClearityFoundationClinicalTrial, GuideToPharmacology, TEND, TdgClinicalTrial); PDF (TTD); RFC1 (inhibitor; ClearityFoundationClinicalTrial)
METHOTREXATE SODIUM: DHFR (inhibitor; ChEMBL, TTD)
PIRITREXIM: DHFR (inhibitor; ChEMBL, TTD)
ICLAPRIM: DHFR (inhibitor; GuideToPharmacology, TTD)
LAS-186323: DHODH (TTD)
BREQUINAR: DHODH (inhibitor; ChEMBL, GuideToPharmacology)
